GO term: inosine biosynthetic process
Species: Aspergillus nidulans FGSC A4
Database: Gene Ontology annotations
Description: The chemical reactions and pathways resulting in the formation of inosine, hypoxanthine riboside, a nucleoside found free but not in combination in nucleic acids except in the anticodons of some tRNAs.
Identifier: GO:0046103
Synonyms: inosine anabolism; inosine biosynthesis; inosine formation; inosine synthesis
Parent terms: is a inosine metabolic process; is a purine ribonucleoside biosynthetic process
Child terms with annotated genes: inosine salvage (1)
Aspect: biological process
Evidence codes: IBA biological aspect of ancestor

Genes annotated directly (3):
- ANIA_00662 (putative adenosine deaminase): involved in, IBA
- ANIA_02494 (uncharacterized protein): involved in, IBA
- ANIA_05492 (putative CECR1 family adenosine deaminase): involved in, IBA

Further genes annotated to more specific terms (1):
isn1
